Allorhizobium ampelinum S4: curated Gene Ontology annotations
Source: UniProt-GOA
Evidence codes: EXP inferred from experiment; IDA direct assay; IPI physical interaction; ISS sequence or structural similarity

glycerol metabolic process (biological process, GO:0006071)
- glpK (Glycerol kinase): involved in, ISS

4-hydroxyproline epimerase activity (molecular function, GO:0047580)
- Avi_0518 (4-hydroxyproline 2-epimerase): enables, EXP PMID:24980702

glycerol kinase activity (molecular function, GO:0004370)
- glpK: enables, ISS

identical protein binding (molecular function, GO:0042802)
- Avi_5372 (Malonyl-CoA decarboxylase): enables, IPI with UniProtKB:B9K0V9 PMID:23791943

protein homodimerization activity (molecular function, GO:0042803)
- hemF (Oxygen-dependent coproporphyrinogen-III oxidase): enables, ISS

trans-L-3-hydroxyproline dehydratase activity (molecular function, GO:0050346)
- Avi_7022 (Trans-3-hydroxy-L-proline dehydratase): enables, IDA PMID:24980702

transaldolase activity (molecular function, GO:0004801)
- tal (Transaldolase): enables, ISS
